HP_ABNORMAL_ENZYME_ACTIVITY_IN_MUSCLE_TISSUE
Homo sapiens, MSigDB 2026.2.Hs, Human Phenotype Ontology

Abnormal enzyme activity in muscle tissue. Deviation from the normal activity of an enzyme in muscle tissue. []

Exact source: HP:0034526

Members (11):
- PFKM (phosphofructokinase, muscle)
- AMPD1 (adenosine monophosphate deaminase 1)
- NADK2 (NAD kinase 2, mitochondrial)
- ENO3 (enolase 3)
- GAA (alpha glucosidase)
- PGAM2 (phosphoglycerate mutase 2)
- PHKA1 (phosphorylase kinase regulatory subunit alpha 1)
- PHKG1 (phosphorylase kinase catalytic subunit gamma 1)
- PYGM (glycogen phosphorylase, muscle associated)
- FDXR (ferredoxin reductase)
- AGL (amylo-alpha-1,6-glucosidase and 4-alpha-glucanotransferase)
